forebrain morphogenesis
Gallus gallus, Gene Ontology annotations

The process in which the anatomical structures of the forebrain are generated and organized. The forebrain is the anterior of the three primary divisions of the developing chordate brain or the corresponding part of the adult brain (in vertebrates, includes especially the cerebral hemispheres, the thalamus, and the hypothalamus and especially in higher vertebrates is the main control center for sensory and associative information processing, visceral functions, and voluntary motor functions).

Identifier: GO:0048853
Synonyms: prosencephalon morphogenesis
Parent terms: is a anatomical structure morphogenesis; part of forebrain development; part of brain morphogenesis
Aspect: biological process
Evidence codes: IEA electronic annotation

Genes annotated directly (1):
- SMO (smoothened, frizzled class receptor): involved in, IEA
